# nuclear mRNA surveillance

Organism: Dictyostelium discoideum
Source: Gene Ontology annotations
Aspect: biological process
Evidence codes: IBA biological aspect of ancestor

A process that identifies and degrades defective or aberrant mRNAs within the nucleus.

Genes annotated directly: involved in, IBA (6):
DDB_G0271100, DDB_G0271396, DDB_G0280251, DDB_G0284053, DDB_G0291328, DDB_G0292692

Further genes annotated to more specific terms (4):
- capB (hypothetical protein)
- DDB_G0271832 (hypothetical protein)
- DDB_G0293614 (hypothetical protein)
- magoh (mago nashi protein)

Identifier: GO:0071028
Synonyms: nuclear aberrant mRNA catabolic process; nuclear mRNA quality control
Parent terms: is a nuclear-transcribed mRNA catabolic process; is a nuclear RNA surveillance
Child terms with annotated genes: nuclear mRNA surveillance of spliceosomal pre-mRNA splicing (2); nuclear mRNA surveillance of mRNA 3'-end processing (2)
